GO term: ammonia assimilation cycle
Species: Candida dubliniensis CD36
Database: Gene Ontology annotations
Description: The pathway by which ammonia is processed and incorporated into a cell. In an energy-rich (glucose-containing), nitrogen-poor environment, glutamine synthetase and glutamate synthase form an ammonia assimilatory cycle, in which ammonia is incorporated into L-glutamate to form L-glutamine, which then combines with alpha-ketoglutarate to regenerate L-glutamate. This ATP-dependent cycle is essential for nitrogen-limited growth and for steady-state growth with some sources of nitrogen.
Identifier: GO:0019676
Synonyms: glutamate metabolic process via glutamine and ammonia; glutamate metabolism via glutamine and ammonia
Parent terms: is a glutamate metabolic process; is a L-glutamine metabolic process; is a nitrogen utilization
Aspect: biological process
Evidence codes: IEA electronic annotation

Genes annotated directly (3):
- GDH3 (glutamate dehydrogenase (NADP(+))): acts upstream of or within, IEA
- GLN1 (glutamate--ammonia ligase): acts upstream of or within, IEA
- GLT1 (glutamate synthase (NADH)): acts upstream of or within, IEA
